cfa-miR-8809
Canis lupus familiaris, miRDB v6.0

Method: targets predicted by MirTarget, scored from 50 to 100; a score above 80 is most likely real

Predicted targets, score 80 to 90 (30):
- ABHD2 (abhydrolase domain containing 2, acylglycerol lipase)
- AKAP10 (A-kinase anchoring protein 10)
- BFSP1 (beaded filament structural protein 1)
- CAMK2D (calcium/calmodulin dependent protein kinase II delta)
- CCDC171 (coiled-coil domain containing 171)
- CDK20 (cyclin dependent kinase 20)
- CNKSR1 (connector enhancer of kinase suppressor of Ras 1)
- CNTN5 (contactin 5)
- COL19A1 (collagen type XIX alpha 1 chain)
- CRYL1 (crystallin lambda 1)
- EEA1 (early endosome antigen 1)
- FBXW7 (F-box and WD repeat domain containing 7)
- FNIP2 (folliculin interacting protein 2)
- GBE1 (1,4-alpha-glucan branching enzyme 1)
- JMJD7 (jumonji domain containing 7)
- KDM1B (lysine demethylase 1B)
- LOC102156046 (protein S100-A15A-like)
- METTL21C (methyltransferase 21C, AARS1 lysine)
- PRICKLE4 (prickle planar cell polarity protein 4)
- RASSF8 (Ras association domain family member 8)
- RCHY1 (ring finger and CHY zinc finger domain containing 1)
- SLC22A3 (solute carrier family 22 member 3)
- SLC35F4 (solute carrier family 35 member F4)
- SLC46A2 (solute carrier family 46 member 2)
- SMARCC2 (SWI/SNF related, matrix associated, actin dependent regulator of chromatin subfamily c member 2)
- SPRY4 (sprouty RTK signaling antagonist 4)
- UBE2D3 (ubiquitin conjugating enzyme E2 D3)
- UBR2 (ubiquitin protein ligase E3 component n-recognin 2)
- VEGFC (vascular endothelial growth factor C)
- ZNF8 (zinc finger protein 8)

Predicted targets, score 90 to 100 (8):
- TMEM273 (transmembrane protein 273)
- TTC28 (tetratricopeptide repeat domain 28)
- TRIM8 (tripartite motif containing 8)
- VMA21 (vacuolar ATPase assembly factor VMA21)
- HIBADH (3-hydroxyisobutyrate dehydrogenase)
- AADAC (arylacetamide deacetylase)
- SLC26A9 (solute carrier family 26 member 9)
- XCR1 (X-C motif chemokine receptor 1)

Transcript models since retired from RefSeq, score 80 or more (71):
XM_014121947 XM_005634765 XM_014108555 XM_005622059 XM_005625495 XM_014106494 XM_014117776 XM_014121946 XM_014117292 XM_005629384 XM_860551 XM_014117777 XM_014115926 XM_003639809 XM_014118987 XM_005628524 XM_014117775 XM_005634761 XM_005636388 XM_014110391 XM_014117149 XM_014118981 XM_014107417 XM_014113241 XM_014118991
XM_014122724 XM_005640993 XM_014118983 XM_014118986 XM_005617398 XM_014122725 XM_014118102 XM_014119275 XM_014115422 XM_014117150 XM_005635566 XM_005630946 XM_005629339 XM_005636349 XM_005625494 XM_014118990 XM_014107416 XM_532888 XM_005639910 XM_014122729 XM_014118988 XM_014118985 XM_005622826 XM_014117778 XM_014110388
XM_014122726 XM_005634760 XM_014118104 XM_547396 XM_014119426 XM_005625493 XM_843419 XM_014121948 XM_005617325 XM_014106256 XM_540382 XM_005639911 XM_014121949 XM_014118984 XM_014117151 XM_014118103 XM_014119555 XM_005636389 XM_014118989 XM_014118434 XM_005640994
